Organism: Homo sapiens
Source: Gene Ontology annotations
Aspect: biological process
Evidence codes: IBA biological aspect of ancestor; IDA direct assay; IEA electronic annotation; IMP mutant phenotype

Genes annotated directly (6):
- BLOC1S2 (biogenesis of lysosomal organelles complex 1 subunit 2): involved in, IDA PMID:18188704
- RHOT1 (ras homolog family member T1): involved in, IMP PMID:12482879; IBA; IEA
- RHOT2 (ras homolog family member T2): involved in, IMP PMID:12482879; IBA; IEA
- BNIP3 (BCL2 interacting protein 3): involved in, IDA PMID:18371312
- RTL10 (retrotransposon Gag like 10): involved in, IMP PMID:23055042
- VDAC2 (voltage dependent anion channel 2): involved in, IMP PMID:31015432

GO term: mitochondrial outer membrane permeabilization
The process by which the mitochondrial outer membrane becomes permeable to the passing of proteins and other molecules from the intermembrane space to the cytosol as part of the apoptotic signaling pathway.
Identifier: GO:0097345
Synonyms: mitochondrion outer membrane permeabilization; MOMP
Parent terms: is a positive regulation of mitochondrial membrane permeability involved in apoptotic process; part of apoptotic signaling pathway
